Organism: Bos taurus
Source: Gene Ontology annotations
Aspect: biological process
Evidence codes: IEA electronic annotation; ISS sequence or structural similarity

Genes annotated directly (4):
- ALDH1A2 (aldehyde dehydrogenase 1 family member A2): involved in, IEA
- ALDH1A3 (aldehyde dehydrogenase 1 family member A3): involved in, IEA
- DHRS3 (dehydrogenase/reductase 3): involved in, ISS
- RBP1 (retinol binding protein 1): involved in, IEA

Further genes annotated to more specific terms (2):
ALDH1A1, DHRS9

GO term: retinoic acid biosynthetic process
The chemical reactions and pathways resulting in the biosynthesis of retinoic acid, one of the three components that makes up vitamin A.
Identifier: GO:0002138
Synonyms: retinoic acid anabolic process; retinoic acid biosynthesis
Parent terms: is a diterpenoid biosynthetic process; is a retinoic acid metabolic process; is a monocarboxylic acid biosynthetic process
Child terms with annotated genes: 9-cis-retinoic acid biosynthetic process (4)
